Curated Gene Ontology annotations of one organism (part 3 of 3)
Evidence codes: IC inferred by curator; IDA direct assay; IEP expression pattern; IGI genetic interaction; IMP mutant phenotype; IPI physical interaction; ISA sequence alignment; ISM sequence model; ISO sequence orthology; ISS sequence or structural similarity; NAS non-traceable author statement; ND no data; RCA reviewed computational analysis; TAS traceable author statement

seed trichome elongation (biological process, GO:0090378)
- MYB3: involved in, IEP PMID:10394903
- A4GXB5 (Chalcone/stilbene synthase N-terminal domain-containing protein): involved in, IEP
- pox (Peroxidase): involved in, IEP PMID:19302970
- EF1A5: involved in, IEP PMID:17107762
- UBC2: involved in, IEP PMID:12591614
- EF1A3: involved in, IEP PMID:17107762
- ACT1 (Actin): involved in, IMP PMID:15722467
- TUBA: involved in, IEP PMID:9536073
- B1PBW6: NOT involved in, IMP PMID:18596112
- TUA6 (Tubulin alpha chain): involved in, IEP PMID:17761728
- Q6VAF8: involved in, IMP PMID:18596112
- GS: involved in, IEP PMID:18560885
- Glp1: involved in, IEP PMID:14648117; involved in, IDA PMID:14634817
- D9Z6D3: involved in, IEP PMID:20519337
- A4GXB6: involved in, IEP
- EF1A1: involved in, IEP PMID:17107762
- Anx1: involved in, IEP PMID:21348939
- TUA11 (Tubulin alpha chain): involved in, IEP PMID:17761728
- TUA9 (Tubulin alpha chain): involved in, IEP PMID:17761728
- PEPC2: involved in, IDA PMID:19815688
- D9Z6D5: involved in, IEP PMID:20519337
- BTub1: involved in, IMP PMID:18596112
- CSD2b: involved in, IEP PMID:18425534
- Q43129: involved in, IEP PMID:7599183; involved in, TAS PMID:12972649
- B1NHU1: involved in, IEP PMID:18392624
- Q9XGB7: involved in, IMP PMID:12671090
- MADS11: involved in, IEP PMID:21733855
- BCP4: involved in, IEP PMID:21029107
- A6MUS6 (E2 ubiquitin-conjugating enzyme): involved in, IEP PMID:18043952
- A6MUT2: involved in, IEP PMID:18043952
- TUA10 (Tubulin alpha chain): involved in, IEP PMID:17761728
- G1JRK6: involved in, IEP PMID:21757635
- D9Z6D4: involved in, IEP PMID:20519337
- CVA69.24: involved in, IEP PMID:9536073
- SMT2-2 (Methyltransferase): involved in, IEP PMID:18571124
- kch2: involved in, TAS PMID:19416090
- ADF2 (ADF-H domain-containing protein): involved in, IEP PMID:17498633
- CSD3: involved in, IEP PMID:18425534
- B6REZ8: involved in, IEP PMID:20519337
- Q7Y250 (FAS1 domain-containing protein): involved in, IEP PMID:12736302
- MIP: involved in, IEP PMID:9536073
- O23953: involved in, IEP PMID:15557097
- EF1A6: involved in, IEP PMID:17107762
- EF1A4: involved in, IEP PMID:17107762
- B1PBW1: involved in, IMP PMID:18596112
- LOC107939284 (Rac-like GTP-binding protein ARAC8 isoform X2): involved in, IEP PMID:21349199
- D2D2Z9: involved in, IEP PMID:19885739
- A4GXC3 (glucan endo-1,3-beta-D-glucosidase): involved in, IEP
- BCP2: involved in, IEP PMID:21029107
- Q7Y236 (non-specific serine/threonine protein kinase): involved in, IEP PMID:12736302
- A4GXC1 (Putative glucosamine-fructose-6-phosphate aminotransferase protein): involved in, IEP
- A6MUS8: involved in, IEP PMID:18043952
- A6MUS9: involved in, IEP PMID:18043952
- SMT2-1 (Methyltransferase): involved in, IEP PMID:18571124
- DET3: involved in, IEP PMID:18499075
- C4PBL7: involved in, IDA PMID:20699399
- MYB2: involved in, IEP PMID:17506877
- Q7Y1U0: involved in, IEP PMID:12746521
- A1XJ43: involved in, IEP PMID:20519337
- TUA7 (Tubulin alpha chain): involved in, IEP PMID:17761728
- LOC107914539 (Non-specific lipid-transfer protein): involved in, IEP PMID:10634943
- Q2QCW7: involved in, IEP PMID:17122407; involved in, IEP PMID:17993622
- A6MUT3: involved in, IEP PMID:18043952
- Q7Y253 (Profilin): involved in, IEP PMID:12736302
- Q4JLV6: involved in, IEP PMID:20131110; involved in, IMP PMID:20131110
- WBC1: involved in, IEP PMID:12972649; involved in, IMP PMID:12972649
- E6 (Protein E6): involved in, IEP PMID:1631059
- XTH (Xyloglucan endotransglucosylase/hydrolase): involved in, IEP PMID:18789555
- A5Z1M8: involved in, IDA PMID:18506581
- A4GVG5: involved in, IEP
- vacInv2 (beta-fructofuranosidase): involved in, IEP PMID:20300865
- EF1A9: involved in, IEP PMID:17107762
- BCP3: involved in, IEP PMID:21029107
- DET2: involved in, IMP PMID:17565582
- GhEX1: involved in, IEP PMID:9655931
- LOC107911611: involved in, IEP PMID:18789555
- UGT1: involved in, IEP PMID:18389619
- A6MUT4: involved in, IEP PMID:18043952
- LOC107914540 (Non-specific lipid-transfer protein): involved in, IEP PMID:10634943
- Exp1: involved in, IEP PMID:12242493
- A4GXB2 (Uncharacterized protein): involved in, IEP
- PMA: involved in, IEP PMID:9536073
- KCH1: involved in, IEP PMID:15557092
- D2D329: involved in, IEP PMID:18425534
- FLA4: involved in, IEP PMID:18507812
- prp1 (Proline-rich protein-1): involved in, IEP PMID:11913783
- PEPC1: involved in, IEP PMID:9536073
- B1NHU5: NOT involved in, TAS
- A9XU48 (Squalene synthase): involved in, IEP PMID:17993622
- A6MUS5: involved in, IEP PMID:18043952
- Q4TZT6: involved in, IMP PMID:18596112
- VPP: involved in, IEP PMID:9536073
- Q39777: involved in, IEP PMID:7770543
- B6RF02: involved in, IEP PMID:20519337
- O82090: involved in, IEP PMID:10069831
- TUA12 (Tubulin alpha chain): involved in, IEP PMID:17761728
- SCP (Carboxypeptidase): involved in, IEP PMID:17506877
- BCP1: involved in, IEP PMID:21029107
- CSD2a: involved in, IEP PMID:18425534
- B1PBV9: involved in, IMP PMID:18596112
- TUA5 (Tubulin alpha chain): involved in, IEP PMID:17761728
- Q6VAF7: involved in, IMP PMID:18596112
- Exp2 (Expansin): involved in, IEP PMID:12242493
- PFN2: involved in, IEP PMID:20558432
- A3F7Q2: involved in, IEP PMID:18534861
- ADF3 (ADF-H domain-containing protein): involved in, IEP PMID:17498633
- Q9SWE8: involved in, IEP PMID:15358513
- Q6VAF5: involved in, IMP PMID:18596112
- A3F7Q3: involved in, IEP PMID:18534861
- A4GVG6 (Oligopeptide transporter protein OPT): involved in, IEP
- CIPK1: involved in, IEP PMID:21349199
- A4GVG7 (Uncharacterized protein): involved in, IEP
- xl1 (Long chain fatty acid elongation enzyme): involved in, IEP PMID:17993622
- A6MUS7 (CoA carboxyltransferase C-terminal domain-containing protein): involved in, IEP PMID:18043952
- EF1A7: involved in, IEP PMID:17107762
- LOC107896814 (Non-specific lipid-transfer protein): involved in, IEP PMID:10634943
- RING1: involved in, IEP PMID:20376576
- A6MUT5: involved in, IEP PMID:18043952
- gAPX: involved in, IEP PMID:19704716
- A4GXC0 (S-acyltransferase): involved in, IEP
- A4GXB4 (Polygalacturonase): involved in, IEP
- KCS2 (3-ketoacyl-CoA synthase): involved in, IEP PMID:17993622
- B1PBW0: involved in, IEP PMID:18596112
- LOC107907174: involved in, IEP PMID:21725637
- APX1: involved in, IEP PMID:17635221
- CSD3s: involved in, IEP PMID:18425534
- ACP1: involved in, TAS PMID:12972649
- LOC107946849 (beta-fructofuranosidase): involved in, IEP PMID:20300865
- CAD1: involved in, IEP PMID:19566641
- UBC1: involved in, IEP PMID:12591614
- C6GFP2: involved in, IEP PMID:21040305
- Q7Y255 (Germin-like protein): involved in, IEP PMID:12736302
- GAI: involved in, IDA PMID:18506581
- Q0PIN1: involved in, IDA PMID:18506581
- B1NHU0 (Aquaporin PIP1-2): involved in, IEP PMID:18392624
- myb109 (Transcription factor myb109): involved in, IEP PMID:14580676
- MYB6: involved in, IEP PMID:10394903
- GhCAP (Adenylyl cyclase-associated protein): involved in, IEP PMID:10050322
- A6MUT1 (Annexin): involved in, IEP PMID:18043952
- Q43436: involved in, IEP PMID:10394903
- Tub1: involved in, IMP PMID:18596112
- LOC107954816: involved in, IEP PMID:18560885
- EF1A2: involved in, IEP PMID:17107762
- LTP (Non-specific lipid-transfer protein): involved in, IEP
- A6MUT0: involved in, IEP PMID:18043952
- TUA8 (Tubulin alpha chain): involved in, IEP PMID:17761728
- EXPA2 (Expansin): involved in, IEP PMID:21349199

seed trichome initiation (biological process, GO:0090377)
- EF1A5: involved in, IEP PMID:17107762
- EF1A3: involved in, IEP PMID:17107762
- EF1A1: involved in, IEP PMID:17107762
- Q9XGB7: involved in, TAS PMID:9765525; involved in, IMP PMID:9765525
- BCP4: involved in, IEP PMID:21029107
- CVA69.24: involved in, IEP PMID:9536073
- EF1A6: involved in, IEP PMID:17107762
- EF1A4: involved in, IEP PMID:17107762
- BCP2: involved in, IEP PMID:21029107
- C4PBL7: involved in, IDA PMID:20699399
- LOC107914538 (Non-specific lipid-transfer protein): involved in, IEP PMID:17715150
- MYB2: involved in, IEP PMID:17506877
- gal (beta-galactosidase): involved in, TAS PMID:11826980
- RDL (BURP domain-containing protein): involved in, TAS PMID:17506877
- AT1: involved in, IEP PMID:17715150
- EF1A9: involved in, IEP PMID:17107762
- BCP3: involved in, IEP PMID:21029107
- DET2: involved in, IMP PMID:17565582
- PEPC1: involved in, IDA PMID:9536073
- VPP: involved in, IEP PMID:9536073
- SCP: involved in, IEP PMID:17506877
- BCP1: involved in, IEP PMID:21029107
- ACY: involved in, IEP PMID:17506877
- A3F7Q2: involved in, IEP PMID:18534861
- A3F7Q3: involved in, IEP PMID:18534861
- EF1A7: involved in, IEP PMID:17107762
- A3F7Q4 (NmrA-like domain-containing protein): involved in, IMP
- FDH (3-ketoacyl-CoA synthase): involved in, IEP PMID:17506877
- myb109: involved in, IEP PMID:14580676
- EF1A2: involved in, IEP PMID:17107762

signal transduction (biological process, GO:0007165)
- D9Z6D5: involved in, NAS PMID:20519337
- D9Z6D4: involved in, NAS PMID:20519337
- B6REZ8: involved in, NAS PMID:20519337
- A1XJ43: involved in, NAS PMID:20519337
- B6RF02: involved in, NAS PMID:20519337

somatic embryogenesis (biological process, GO:0010262)
- B1NHU2: NOT involved in, TAS
- B1NHU5: NOT involved in, TAS
- B1NHU4: NOT involved in, TAS
- PLA1 (Phytocyanin domain-containing protein): involved in, IDA PMID:22858635

stem vascular tissue pattern formation (biological process, GO:0010222)
- WBC1: involved in, ISA PMID:12972649

translational elongation (biological process, GO:0006414)
- EF1A5: involved in, RCA PMID:17107762
- EF1A3: involved in, RCA PMID:17107762
- EF1A1: involved in, RCA PMID:17107762
- EF1A6: involved in, RCA PMID:17107762
- EF1A4: involved in, RCA PMID:17107762
- EF1A9: involved in, RCA PMID:17107762
- EF1A7: involved in, RCA PMID:17107762
- EF1A2: involved in, RCA PMID:17107762

transport (biological process, GO:0006810)
- WBC1: involved in, TAS PMID:12972649

trichome branching (biological process, GO:0010091)
- LOC107936425: involved in, ISA PMID:19288220

trichome differentiation (biological process, GO:0010026)
- LOC107910594: NOT involved in, IMP PMID:15821869
- LOC107904228: involved in, IGI with UniProtKB:Q9XGN1 PMID:15821869
- Q8L4X6: NOT involved in, IMP PMID:15821869
- Q8L5J3: involved in, IGI with UniProtKB:Q9XGN1 PMID:15821869

trichome morphogenesis (biological process, GO:0010090)
- LOC107910594: NOT involved in, IMP PMID:15821869
- LOC107904228: involved in, IGI with UniProtKB:Q9XGN1 PMID:15821869
- Q8L4X6: NOT involved in, IMP PMID:15821869
- Q8L5J3: involved in, IGI with UniProtKB:Q9XGN1 PMID:15821869
- ACY: involved in, ISA PMID:19626137

ubiquitin-dependent protein catabolic process via the multivesicular body sorting pathway (biological process, GO:0043162)
- UBC2: involved in, IGI with UniProtKB:P15731 PMID:12591614
- UBC1: involved in, IGI with UniProtKB:P15731 PMID:12591614

unidimensional cell growth (biological process, GO:0009826)
- DET3: involved in, ISA PMID:18499075
- Q2QCW7: involved in, ISA PMID:17122407
- VPP: involved in, IEP PMID:9536073
- PFN2: involved in, ISA PMID:20558432
- Tub1: involved in, ISA PMID:12376634

urea transmembrane transport (biological process, GO:0071918)
- B1NHU1: involved in, ISO PMID:18392624

urea transport (biological process, GO:0015840)
- B1NHU1: involved in, ISO PMID:18392624

vacuolar acidification (biological process, GO:0007035)
- PMA: involved in, ISA PMID:9536073

vacuole organization (biological process, GO:0007033)
- PMA: involved in, ISA PMID:9536073

water transport (biological process, GO:0006833)
- B1NHU1: involved in, ISO PMID:18392624
- MIP: involved in, ISA PMID:9536073
- PIP2;2: involved in, IDA PMID:18956193
- PIP2;1: involved in, IDA PMID:18956193
- PIP1;1: involved in, IDA PMID:18956193

wax biosynthetic process (biological process, GO:0010025)
- Q2QCW7: involved in, ISA PMID:17122407

Golgi apparatus (cellular component, GO:0005794)
- D9Z6D4: located in, ISA PMID:20519337
- MIP: located in, ISA PMID:9536073
- DET3: located in, ISA PMID:18499075
- CTL1: located in, ISA PMID:15284492
- VPP: located in, ISA PMID:9536073
- B6RF02: located in, ISA PMID:20519337
- LOC107896614: located in, ISA PMID:15284492
- GT43A1: located in, ISA PMID:15940874
- Tub1: located in, ISA PMID:17916636

TORC1 complex (cellular component, GO:0031931)
- Q5D6Y8: part of, ISS PMID:16753817

TORC2 complex (cellular component, GO:0031932)
- Q5D6Y8: part of, ISS PMID:16753817

actin filament (cellular component, GO:0005884)
- kch2: located in, IDA PMID:19416090

apoplast (cellular component, GO:0048046)
- Glp1: located in, ISA PMID:14648117
- PEPC2: located in, ISA PMID:19815688
- BCP8: located in, ISO PMID:21029107
- BCP6: located in, ISO PMID:21029107
- CTL1: located in, ISA PMID:15284492
- PEPC1: located in, ISA PMID:19815688
- PFN2: located in, ISA PMID:20558432
- LOC107896614: located in, ISA PMID:15284492
- CAD1: located in, ISO PMID:19566641

cell cortex (cellular component, GO:0005938)
- Q7Y1U0: located in, IDA PMID:12746521

cell surface (cellular component, GO:0009986)
- Q9XGB7: located in, IDA PMID:12228669

cell wall (cellular component, GO:0005618)
- TUBA: located in, ISA PMID:9536073
- Q9XGV6: located in, IDA PMID:14601671
- Glp1: located in, ISA PMID:14648117
- ChlI: located in, ISS PMID:18621976
- pod6: located in, IDA PMID:14601671
- pod3: located in, IDA PMID:14601671
- G1JRK6: located in, IDA PMID:21757635
- D9Z6D4: located in, ISA PMID:20519337
- CSD3: located in, IDA PMID:18425534
- MIP: located in, ISA PMID:9536073
- Exp1: located in, ISA PMID:15593128
- pod2: located in, IDA PMID:14601671
- prp1: located in, TAS PMID:11913783
- prp2 (Proline-rich protein-2): located in, TAS PMID:11913783
- B6RF02: located in, ISA PMID:20519337
- PFN2: located in, ISA PMID:20558432
- pod1: located in, IDA PMID:14601671
- CSD3s: located in, IDA PMID:18425534
- pod10: located in, IDA PMID:14601671
- pod5: located in, IDA PMID:14601671

cellular_component (cellular component, GO:0005575)
- GRP3: is active in, ND
- GRP2: is active in, ND
- LOC107928902: is active in, ND
- GRP1: is active in, ND

central vacuole (cellular component, GO:0042807)
- B1NHU1: located in, ISO PMID:18392624
- MIP: located in, ISA PMID:9536073
- GhTIP4;1 (Aquaporin TIP41): located in, ISA PMID:19922653

chloroplast (cellular component, GO:0009507)
- LOC107893656: located in, RCA PMID:19578975
- ChlI: located in, ISS PMID:18621976
- MIP: located in, ISA PMID:9536073
- DET3: located in, ISA PMID:18499075
- PMA: located in, ISA PMID:9536073
- VPP: located in, ISA PMID:9536073

chloroplast envelope (cellular component, GO:0009941)
- B1NHU1: located in, ISO PMID:18392624
- MIP: located in, ISA PMID:9536073
- VPP: located in, ISA PMID:9536073

chloroplast stroma (cellular component, GO:0009570)
- ChlI: located in, ISS PMID:18621976

cortical microtubule (cellular component, GO:0055028)
- kch2: located in, TAS PMID:19416090
- KIN4A (Kinesin-like protein KIN-4A): located in, IDA PMID:25600279

cytoplasm (cellular component, GO:0005737)
- MIC-3: located in, ISM PMID:18357465
- Q9XGV6: located in, IDA PMID:14601671
- MIC-15: located in, ISM PMID:18357465
- LOC107904228: located in, ISS PMID:15821869
- pod6: located in, IDA PMID:14601671
- pod3: located in, IDA PMID:14601671
- Q9XGB7: located in, IDA PMID:12228669
- kch2: located in, IDA PMID:19416090
- D2D2Z9: located in, IDA PMID:19885739
- KIN4A: located in, IDA PMID:25600279
- HB1 (Anaerobic nitrite reductase HB1): located in, ISS
- Q7Y1U0: located in, IDA PMID:12746521
- MIC-5: located in, ISM PMID:18357465
- MPK6: located in, IDA PMID:22133687
- KCH1: located in, IDA PMID:15557092
- pod2: located in, IDA PMID:14601671
- MIC-10: located in, ISM PMID:18357465
- MIC-8: located in, ISM PMID:18357465
- Q4VIX3: located in, IDA PMID:16084605
- ACY: located in, ISA PMID:19828672
- PFN2: located in, ISA PMID:20558432
- MIC-1: located in, ISM PMID:18357465
- Q9SWE8: located in, ISA PMID:15358513
- pod1: located in, IDA PMID:14601671
- MIC-13: located in, ISM PMID:18357465
- MIC-4: located in, ISM PMID:18357465
- HB2 (Anaerobic nitrite reductase HB2): located in, ISS
- pod10: located in, IDA PMID:14601671
- pod5: located in, IDA PMID:14601671

cytoplasmic microtubule (cellular component, GO:0005881)
- kch2: located in, IDA PMID:19416090

cytosol (cellular component, GO:0005829)
- LOC107910594: located in, ISM PMID:15821869
- TUBA: located in, ISA PMID:9536073
- Q5D6Y8: located in, ISS PMID:16753817
- PEPC2: located in, ISA PMID:19815688
- LOC107904228: located in, ISM PMID:15821869
- D9Z6D4: located in, ISA PMID:20519337
- CSD3: located in, IDA PMID:18425534
- Q8L4X6: located in, ISM PMID:15821869
- Q8L5J3: located in, ISM PMID:15821869
- D2D329: located in, IDA PMID:18425534
- PEPC1: located in, ISA PMID:19815688
- B6RF02: located in, ISA PMID:20519337
- SCP: located in, ISA PMID:20138839
- PFN2: located in, ISA PMID:20558432
- CSD3s: located in, IDA PMID:18425534
- CAD6: located in, ISO PMID:19566641

endoplasmic reticulum (cellular component, GO:0005783)
- Glp1: located in, IDA PMID:14634817
- CHI: located in, ISA PMID:17482578
- Q2QCW7: located in, ISA PMID:17122407

endoplasmic reticulum membrane (cellular component, GO:0005789)
- ACS1: located in, IDA PMID:18826432
- ACS2: located in, IDA PMID:18826432

endosome membrane (cellular component, GO:0010008)
- VPP: located in, ISA PMID:9536073

exocytic vesicle (cellular component, GO:0070382)
- AnnGh1: located in, IC PMID:16331990

external side of plasma membrane (cellular component, GO:0009897)
- WBC1: located in, ISA PMID:12972649

extracellular matrix (cellular component, GO:0031012)
- Glp1: located in, ISA PMID:14648117
- BCP8: located in, ISO PMID:21029107
- BCP6: located in, ISO PMID:21029107

extracellular region (cellular component, GO:0005576)
- OSMII: located in, RCA
- LOC107947008: located in, RCA
- PLA1: located in, IDA PMID:22858635

extrinsic component of endoplasmic reticulum membrane (cellular component, GO:0042406)
- CHI: located in, ISA PMID:17482578

glyoxysomal membrane (cellular component, GO:0046861)
- gAPX: located in, IDA PMID:8742335

glyoxysome (cellular component, GO:0009514)
- CAT1: located in, TAS PMID:12324611
- CAT2: located in, TAS PMID:12324611
- P17069: located in, ISS

intracellular organelle (cellular component, GO:0043229)
- kch2: located in, IDA PMID:19416090

membrane (cellular component, GO:0016020)
- TUBA: located in, IDA PMID:9536073; located in, ISA PMID:9536073
- AnnGh1: located in, ISM PMID:12787021; located in, IDA PMID:16331990; located in, IDA PMID:18441010
- DET3: located in, TAS PMID:18499075
- Q2QCW7: located in, RCA PMID:17122407; located in, ISA PMID:17122407
- PEPC1: located in, IDA PMID:9536073
- VPP: located in, ISA PMID:9536073
- Tub1: located in, ISA PMID:17432890

microtubule (cellular component, GO:0005874)
- TUBA: located in, ISA PMID:9536073
- kch2: located in, IDA PMID:17927906
- Q7Y1U0: located in, IDA PMID:12746521

middle lamella (cellular component, GO:0009519)
- Q9XGV6: located in, IDA PMID:14601671
- pod6: located in, IDA PMID:14601671
- pod3: located in, IDA PMID:14601671
- pod2: located in, IDA PMID:14601671
- pod1: located in, IDA PMID:14601671
- pod10: located in, IDA PMID:14601671
- pod5: located in, IDA PMID:14601671

mitochondrial inner membrane (cellular component, GO:0005743)
- ANT1: located in, ISS

mitochondrial outer membrane (cellular component, GO:0005741)
- KCH1: located in, IDA PMID:15557092

mitochondrion (cellular component, GO:0005739)
- PPR1 (Pentatricopeptide repeat protein): located in, RCA PMID:19578975
- D9Z6D4: located in, ISA PMID:20519337
- LOC107910028 (Pentatricopeptide repeat-containing protein At1g71060, mitochondrial-like): located in, RCA PMID:19578975
- PPR4 (Pentatricopeptide repeat protein): located in, RCA PMID:19578975
- VPP: located in, ISA PMID:9536073
- B6RF02: located in, ISA PMID:20519337
- C6GFP2: located in, RCA PMID:21040305

nucleolus (cellular component, GO:0005730)
- TUBA: located in, ISA PMID:9536073
- D2D2Z9: located in, IDA PMID:19885739
- PFN2: located in, ISA PMID:20558432
- Q9SWE8: located in, ISA PMID:15358513

nucleus (cellular component, GO:0005634)
- CBP60B: located in, IDA PMID:29757140
- MPK16 (mitogen-activated protein kinase): part of, IDA PMID:21575189
- Q5D6Y8: located in, ISS PMID:16753817
- Glp1: located in, ISA PMID:14648117
- LOC107904228: located in, ISS PMID:15821869
- RPS4: located in, TAS PMID:7784518
- kch2: located in, IDA PMID:19416090
- CSD3: located in, IDA PMID:18425534
- CHI: located in, ISA PMID:17482578
- Q5YLQ7: located in, IDA PMID:18078841
- HB1: located in, ISS
- Q7Y1U0: located in, IDA PMID:12746521
- AT1: located in, IDA PMID:17715150
- CAT1: located in, IDA PMID:12324611
- CAT2: located in, IDA PMID:12324611
- D2D329: located in, IDA PMID:18425534
- DBP3a: located in, IDA PMID:16935362
- Q4VIX3: located in, IDA PMID:16084605
- PFN2: located in, ISA PMID:20558432
- Q9SWE8: located in, ISA PMID:15358513
- CSD3s: located in, IDA PMID:18425534
- HB2: located in, ISS
- GAI: located in, IDA PMID:18506581
- DREB: located in, IDA PMID:16574068

peroxisome (cellular component, GO:0005777)
- A3F7Q2: located in, TAS PMID:18534861
- A3F7Q3: located in, TAS PMID:18534861

phragmoplast (cellular component, GO:0009524)
- Q7Y1U0: located in, IDA PMID:12746521
- MPK6: located in, ISA PMID:22133687
- PFN2: located in, ISA PMID:20558432

plant-type cell wall (cellular component, GO:0009505)
- Glp1: located in, ISA PMID:14648117
- MIP: located in, ISA PMID:9536073

plant-type vacuole (cellular component, GO:0000325)
- DET3: located in, ISA PMID:18499075
- VPP: located in, ISA PMID:9536073

plant-type vacuole membrane (cellular component, GO:0009705)
- B1NHU1: located in, ISO PMID:18392624
- CVA69.24: located in, IDA PMID:9536073
- MIP: located in, IDA PMID:9536073; located in, ISA PMID:9536073
- CHI: located in, ISA PMID:17482578
- PMA: located in, ISA PMID:9536073
- VPP: located in, ISA PMID:9536073
- GhTIP4;1: located in, ISA PMID:19922653

plasma membrane (cellular component, GO:0005886)
- TUBA: located in, ISA PMID:9536073
- ACS1: located in, IDA PMID:18826432
- G1JRK6: located in, IDA PMID:21757635
- D9Z6D4: located in, ISA PMID:20519337
- MIP: located in, ISA PMID:9536073
- D2D2Z9: located in, IDA PMID:19885739
- ACS2: located in, IDA PMID:18826432
- BCP7: located in, ISO PMID:21029107
- DET3: located in, ISA PMID:18499075
- PIP2;2: located in, NAS PMID:18956193
- PIP2;1: located in, NAS PMID:18956193
- WBC1: located in, IDA PMID:12972649; located in, ISA PMID:12972649
- FLA4: located in, ISA PMID:18507812
- PIP1;1: located in, NAS PMID:18956193
- VPP: located in, ISA PMID:9536073
- B6RF02: located in, ISA PMID:20519337
- PFN2: located in, ISA PMID:20558432
- Q9SWE8: located in, ISA PMID:15358513
- BCP5: located in, ISO PMID:21029107

plasmodesma (cellular component, GO:0009506)
- TUBA: located in, ISA PMID:9536073
- MIP: located in, ISA PMID:9536073
- BCP7: located in, ISO PMID:21029107
- PMA: located in, ISA PMID:9536073
- PFN2: located in, ISA PMID:20558432

plastid (cellular component, GO:0009536)
- CSD2b: located in, IDA PMID:18425534
- CSD2a: located in, IDA PMID:18425534
- Lox1: located in, ISO PMID:17611116

preprophase band (cellular component, GO:0009574)
- MPK6: located in, ISA PMID:22133687

primary cell wall (cellular component, GO:0009530)
- Q4JLV6: located in, TAS PMID:20131110

proteasome complex (cellular component, GO:0000502)
- UBC2: part of, IGI with UniProtKB:P15731 PMID:12591614
- UBC1: part of, IGI with UniProtKB:P15731 PMID:12591614

protein storage vacuole (cellular component, GO:0000326)
- B1NHU1: located in, ISO PMID:18392624
- MIP: located in, ISA PMID:9536073

proton-transporting ATP synthase complex (cellular component, GO:0045259)
- C6GFP2: part of, IDA PMID:21040305

ribosomal subunit (cellular component, GO:0044391)
- RPS4: part of, TAS PMID:7784518

secondary cell wall (cellular component, GO:0009531)
- Q9XGV6: located in, IDA PMID:14601671
- pod6: located in, IDA PMID:14601671
- pod3: located in, IDA PMID:14601671
- pod2: located in, IDA PMID:14601671
- LOC107896614: located in, IDA PMID:15284492
- pod1: located in, IDA PMID:14601671
- pod10: located in, IDA PMID:14601671
- pod5: located in, IDA PMID:14601671

site of polarized growth (cellular component, GO:0030427)
- Q9SWE8: located in, ISA PMID:15358513

spindle (cellular component, GO:0005819)
- PFN2: located in, ISA PMID:20558432
- Q9SWE8: located in, ISA PMID:15358513

trans-Golgi network (cellular component, GO:0005802)
- MPK6: located in, ISA PMID:22133687

tubulin complex (cellular component, GO:0045298)
- TUBA: part of, ISA PMID:9536073

vacuolar membrane (cellular component, GO:0005774)
- B1NHU1: located in, ISO PMID:18392624
- MIP: located in, ISA PMID:9536073
- DET3: located in, ISA PMID:18499075
- VPP: located in, ISA PMID:9536073

vacuolar proton-transporting V-type ATPase, V1 domain (cellular component, GO:0000221)
- DET3: part of, ISA PMID:18499075

vacuole (cellular component, GO:0005773)
- TUBA: located in, ISA PMID:9536073
- B1NHU1: located in, ISO PMID:18392624
- MIP: located in, ISA PMID:9536073
- DET3: located in, ISA PMID:18499075
- C4PBL7: located in, IDA PMID:20699399
- PMA: located in, ISA PMID:9536073
- VPP: located in, ISA PMID:9536073
- SCP: located in, ISA PMID:20138839
- BCP5: located in, ISO PMID:21029107
- Tub1: located in, ISA PMID:12376634

Organism: Gossypium hirsutum
